Organism: Homo sapiens
Source: Harmonizome dataset GeneRIF Biological Term Annotations
Set type: biological term
Association: gene-biological term associations from literature-supported statements describing functions of genes
Measurement: association by literature curation

Genes (423):
ABCA1, ABCA12, ABCA2, ABCA3, ABCA4, ABCB1, ABCB10, ABCB4, ABCB6, ABCC1, ABCC10, ABCC11, ABCC2, ABCC3, ABCC4, ABCC5, ABCC6, ABCC8, ABCG1, ABCG2, ABCG5, ABCG8, ACE, ADA, ADORA2A,
ADRA1D, AFAP1, AGT, AHR, AKT1, ANK3, APOA1, APOC3, APOE, APP, AQP4, AQP9, ARL6IP5, ATF4, ATM, ATP2B3, ATP7A, ATP7B, ATP8B1, B2M, BACE1, BDNF, BMI1, BMPR2, BRAF,
BSG, CA9, CCL2, CD36, CD44, CEBPB, CETP, CFTR, CGNL1, CH25H, CHGA, CHMP2B, CHRNA4, CLCN5, CLDN3, CLDN4, CLN6, CMA1, CNNM2, CNTFR, COMT, CUTC, CYP2C19, CYP2C8, CYP46A1,
DBH, DDI2, DRD1, DRD2, DRD3, DRD4, EGF, ENPP2, EPAS1, ERAP1, ERN1, ESR1, FEV, FLOT1, FOLR1, G6PC1, GABRA6, GAD2, GALM, GC, GDI1, GMDS, GNB3, GPIHBP1, GPM6B,
GPR37, GRIK5, HACL1, HAND2, HDAC1, HGF, HIF1A, HLA-B, HLA-E, HLCS, HMOX1, HNF1A, HNF4A, HSF1, HSP90AA1, HSPA13, HSPA1A, HTR1A, HTR1B, HTR2A, HTR3A, HTT, IDO1, IFNL3, IGF1,
IGF2, IGF2R, IL1B, IL6, INPP1, INS, INSR, IRS1, JAK2, KAT2A, KCNH2, KRAS, LAT, LCAT, LPL, LRP1, MAGT1, MAOA, MAPK12, MAPK14, MAPT, MEGF10, MFN2, MFSD2A, MIF,
MIR15A, MIR16-1, MIR29A, MIR346, MIR519C, MIR520H, MIR758, MMP2, MSR1, MT1E, MT2A, MTOR, MYC, MYO3A, NCSTN, NEDD4L, NFE2L2, NIPA1, NOS3, NR1H3, NR1H4, NR1I2, NR3C1, NR4A2, NRF1,
OSBPL11, OSBPL9, OSM, OXT, PDZD11, PHOX2A, PIK3CA, PMM2, PPARD, PPARG, PPARGC1A, PRKAB1, PRKCA, PRKCB, PRKN, PRL, PTAFR, PTCH1, PTPRN, PTX3, RAB6A, RAB8A, RAB9A, RACK1, RALBP1,
RBP1, RHAG, RHBG, RHCE, RHCG, RIT2, RREB1, SEC24C, SEC24D, SELP, SERPINA6, SFRP4, SGK1, SLC10A1, SLC10A2, SLC11A2, SLC12A1, SLC12A2, SLC12A3, SLC12A5, SLC13A2, SLC13A3, SLC13A4, SLC13A5, SLC14A1,
SLC14A2, SLC15A1, SLC15A2, SLC15A4, SLC16A1, SLC16A10, SLC16A12, SLC16A2, SLC16A3, SLC16A4, SLC16A7, SLC17A1, SLC17A5, SLC17A6, SLC17A7, SLC17A8, SLC17A9, SLC18A1, SLC18A2, SLC18A3, SLC19A2, SLC19A3, SLC1A1, SLC1A2, SLC1A3,
SLC1A4, SLC1A5, SLC1A6, SLC22A1, SLC22A11, SLC22A12, SLC22A13, SLC22A16, SLC22A2, SLC22A3, SLC22A4, SLC22A5, SLC22A6, SLC22A7, SLC22A8, SLC22A9, SLC23A1, SLC23A2, SLC25A1, SLC25A17, SLC25A3, SLC26A2, SLC26A3, SLC26A4, SLC26A5,
SLC28A1, SLC28A2, SLC28A3, SLC29A1, SLC29A2, SLC29A3, SLC29A4, SLC2A1, SLC2A10, SLC2A11, SLC2A13, SLC2A2, SLC2A3, SLC2A4, SLC2A5, SLC2A9, SLC30A1, SLC30A10, SLC30A2, SLC30A3, SLC30A5, SLC30A8, SLC31A1, SLC32A1, SLC33A1,
SLC34A1, SLC34A2, SLC34A3, SLC35A1, SLC35A2, SLC35B3, SLC35C1, SLC36A1, SLC36A4, SLC37A4, SLC38A2, SLC38A4, SLC39A1, SLC39A12, SLC39A13, SLC39A14, SLC39A2, SLC39A4, SLC39A5, SLC39A6, SLC39A7, SLC39A8, SLC3A2, SLC40A1, SLC43A1,
SLC44A1, SLC44A4, SLC45A2, SLC46A1, SLC48A1, SLC49A4, SLC4A10, SLC4A11, SLC4A4, SLC4A7, SLC51B, SLC52A1, SLC52A2, SLC52A3, SLC5A1, SLC5A10, SLC5A12, SLC5A2, SLC5A3, SLC5A4, SLC5A6, SLC5A7, SLC5A8, SLC6A1, SLC6A12,
SLC6A13, SLC6A14, SLC6A19, SLC6A2, SLC6A3, SLC6A4, SLC6A5, SLC6A6, SLC6A8, SLC6A9, SLC75A1, SLC7A1, SLC7A11, SLC7A14, SLC7A2, SLC7A3, SLC7A5, SLC7A6, SLC9A1, SLCO1A2, SLCO1B1, SLCO1B3, SLCO2A1, SLCO2B1, SLCO4C1,
SMO, SNCA, SNTB1, SOD1, SORT1, SOX2, SP1, SP3, SPNS2, SPP1, SRC, SREBF2, SSTR2, STARD4, STARD7, STAT3, STH, STX1A, STXBP1, SUMO1, SYNGR3, SYVN1, TAP1, TAP2, TAPBP,
TBC1D4, TGFB1, TLR2, TM4SF4, TNF, TOR1A, TPH1, TPH2, TRPM7, TYR, UBE2D2, UBE2D3, UCP1, USF1, USF2, VDR, WNK1, WNK4, WT1, XBP1, XDH, YWHAB, ZBTB14

Gene set: transporter
